# cAMP-dependent protein kinase complex

Organism: Bos taurus
Source: Gene Ontology annotations
Aspect: cellular component
Evidence codes: IBA biological aspect of ancestor; IC inferred by curator; IEA electronic annotation; IMP mutant phenotype

An enzyme complex, composed of regulatory and catalytic subunits, that catalyzes protein phosphorylation. Inactive forms of the enzyme have two regulatory chains and two catalytic chains; activation by cAMP produces two active catalytic monomers and a regulatory dimer.

Genes annotated directly (8):
- PRKACA (protein kinase cAMP-activated catalytic subunit alpha): part of, IC PMID:2040607; IBA; IEA
- LOC505773 (protein kinase cAMP-dependent X-linked catalytic subunit): part of, IBA
- PRKAR2A (protein kinase cAMP-dependent type II regulatory subunit alpha): part of, IEA; IBA
- PRKAR1B (protein kinase cAMP-dependent type I regulatory subunit beta): part of, IEA
- PRKAR2B (protein kinase cAMP-dependent type II regulatory subunit beta): part of, IEA; IBA
- PRKACB (protein kinase cAMP-activated catalytic subunit beta): part of, IBA
- PRKAR1A (protein kinase cAMP-dependent type I regulatory subunit alpha): part of, IMP PMID:15692043; IEA; IBA
- AKAP14 (A-kinase anchoring protein 14): part of, IBA

Identifier: GO:0005952
Synonyms: 3',5' cAMP-dependent protein kinase complex; 3',5'-cAMP-dependent protein kinase complex; adenosine 3',5'-cyclophosphate-dependent protein kinase complex; cyclic AMP-dependent protein kinase complex
Parent terms: is a intracellular protein-containing complex; is a serine/threonine protein kinase complex
